# protein phosphatase 2B binding

Organism: Canis lupus familiaris
Source: Gene Ontology annotations
Aspect: molecular function
Evidence codes: IEA electronic annotation

Binding to a protein phosphatase 2B.

Genes annotated directly: enables, IEA (4):
- AKAP5 (A-kinase anchoring protein 5)
- ATP2B4 (ATPase plasma membrane Ca2+ transporting 4)
- NFATC1 (nuclear factor of activated T cells 1)
- SLC9A1 (solute carrier family 9 member A1)

Identifier: GO:0030346
Synonyms: calcineurin binding
Parent terms: is a protein phosphatase binding
